GO term: mitotic spindle midzone assembly
Species: Macaca mulatta
Database: Gene Ontology annotations
Description: The cell cycle process in which the aggregation, arrangement and bonding together of a set of components forms the spindle midzone.
Identifier: GO:0051256
Synonyms: mitotic spindle midzone biogenesis; mitotic spindle midzone biosynthesis; mitotic spindle midzone formation; spindle midzone assembly involved in mitosis; spindle midzone biogenesis involved in mitosis; spindle midzone formation involved in mitosis
Parent terms: is a spindle midzone assembly; is a mitotic cell cycle process; part of mitotic spindle elongation; part of mitotic spindle assembly
Aspect: biological process
Evidence codes: IBA biological aspect of ancestor; IEA electronic annotation

Genes annotated directly (6):
- AURKB (aurora kinase B): involved in, IEA
- KIF23 (kinesin family member 23): involved in, IBA
- KIF4A (kinesin family member 4A): involved in, IEA
- KIF4B (kinesin family member 4B): involved in, IEA
- PRC1 (protein regulator of cytokinesis 1): involved in, IBA
- RACGAP1 (Rac GTPase activating protein 1): involved in, IBA; IEA
